Organism: Drosophila melanogaster
Source: FlyEnrichr library GO Biological Process GeneRIF
Set type: genes linked to the term through PubMed papers that mention both

Genes (9):
fl(2)d, icln, msk, snf, snRNP-U1-70K, Snup, Sxl, Tgs1, U2af50

Gene set: spliceosomal snRNP assembly (GO:0000387)
